Organism: Homo sapiens
Source: Harmonizome dataset CCLE Cell Line Gene CNV Profiles
Set type: cell line
Association: gene-cell line associations by copy number variation of gene across cell lines
Measurement: copy number variation by microarray

High copy number (686):
CAMK1D, BOC, ACOT9, DPY19L4, LINC00661, OR10H4, LINC00905, CYP4F11, TPM4, MIR23C, MAP7D2, BCLAF3, LOC729609, EIF1AX, CLLU1, CLLU1-AS1, PLEKHG7, BTG1, NDUFA12, NRP1, ZNF438, ITGB1, KIF5B, MASTL, YME1L1,
LRRC37A6P, ACBD5, ARHGAP12, SLC17A8, GAS2L3, ANO4, MIR603, UTP20, SPIC, SLC5A8, NR1H4, ARL1, CPNE4, NEDD1, PRTFDC1, ENKUR, THNSL1, PPP2R5E, ACTR3BP5, LINC00999, LINC01203, JCAD, MTPAP, MAP3K8, MIR4303,
MIR1251, MIR135A2, GNPTAB, LINC01619, GJD4, ARHGAP21, MYBPC1, SYCP3, CHPT1, EEA1, LIMK1, METTL27, CLDN4, ABHD11, BICDL3P, CLDN3, MIR4284, ELN, DCN, TMEM270, EIF4H, LAT2, MIR590, RFC2, RAB18,
PTCHD3, VPS37D, MIR492, KRT19P2, LOC643770, SLC9A7P1, SEPTIN7P9, LINC00838, STX1A, DNAJC30, VEZT, BUD23, MIR331, MIR3685, FGD6, HSD17B7P2, ZEB1-AS1, CLIP2, GTF2I, ANKRD26, EPC1, APBB1IP, FAM238B, PDSS1, GAD2,
FAM238A, MYO3A, GPR158-AS1, LYZL2, DEPDC4, SCYL2, ACTR6, GOLGA2P5, MIR1827, MIR604, FZD8, MIR4683, PRAMEF20, BCL7B, MLXIPL, TBL2, AMDHD1, FZD9, BAZ1B, ATXN3L, GS1-600G8.3, FKBP6, GTF2IRD1, NCF1B, STAG3L3,
EGFL6, SNRPF, TRIM50, GTF2IRD2P1, NSUN5, NTS, LYZL1, PTCHD3P1, TMSB4X, FAM9C, TLR7, TLR8-AS1, TLR8, PRPS2, UBE2N, ZNF33A, LOC100129055, MIR938, ZNF37A, NTN4, KERA, LUM, METAP2, USP44, NR2C1,
SOCS2-AS1, SOCS2, SLC25A3, SNORA53, MIR5700, CEP83-DT, ELK3, MRPL42, PARD3, BAMBI, IKBIP, APAF1, LINC00837, WAC-AS1, WAC, USP17L1, ATP2B1-AS1, CEP83, LOC100130992, EBLN1, PLXNC1, FAM66B, RASSF9, FAM9B, FAM9A,
ABI1, MKX, KITLG, RLIG1, TMTC3, CEP290, ZC3H11D, HAL, LTA4H, CDK17, TRAPPC2, RAB9A, GPM6B, TCEANC, OFD1, GEMIN8, CRADD, CTNNB1, VCX2, VCX3B, ARL5B, NSUN6, MSL3, HCCS, AMELX,
LOC100288814, ALX1, MPP7, ZNF33BP1, ZNF248, ZNF25, MTRNR2L7, RMST, PAPPA2, CREM, CUL2, TSPAN19, GARIN6, LRRIQ1, TMPO-AS1, TMPO, TMCC3, SLC39A12-AS1, SLC39A12, GALNT4, POC1B-GALNT4, DNAJC1, ATP2B1, CCER1, LINC00615,
ZEB1, SPAG6, LOC100499489, PTF1A, COMMD3, MSRB2, ANOS1, SLC6A15, ODAD2, GLRA2, MIR651, MIR4767, MIR4675, GPR143, CLCN4, SHROOM2, TBL1X, MID1, LOC574538, SLC6A12, CACNB2, B4GALNT3, EPYC, MIR4499, BMI1,
COMMD3-BMI1, ARMC3, VCX, MKRN9P, LOC728084, MIR1915, MIR1915HG, SKIDA1, ASB9, FANCB, MOSPD2, PIGA, VEGFD, ASB11, BMX, CLTRN, ACE2, CA5B, INE2, ZRSR2, AP1S2, NINJ2, XPO4, LATS2, SCARNA9L,
RPS6KA3, BEND2, SCML2, SCML1, RAI2, EEF1AKMT1, PLXDC2, GJB6, OTUD1, LOC643339, C10orf67, KLF6, CACNA1C-AS4, NEBL-AS1, LINC00700, PNPLA4, DCP1B, LINC00940, MIR3649, LINC00942, FBXL14, WNT5B, RPP38, RPP38-DT, PPIAP30,
OLAH, ACBD7, MINDY3, DUSP6, GJB2, GJA3, GRPR, SH3KBP1, PDHA1, PHKA2-AS1, PHKA2, CDKL5, RS1, PPEF1, ADGRG2, SVIL, IL17D, IFT88, CRYL1, CCDC38, MAP3K15, PSPC1, MPHOSPH8, MIR5699, DIP2C-AS1,
CCDC77, KDM5A, LINC00200, NEBL, PITRM1-AS1, POC1B, PITRM1, LOC283070, MAST4, LOC389906, IDI1, IDI2-AS1, IDI2, GTPBP4, WDR37, LRTM2, ADIPOR2, PHYH, MCM10, UCMA, CUBN, NMT2, FAM171A1, ITGA8, LOC399715,
CA5BP1, PUDP, OPTN, ZMYM2, WWC3, REPS2, VCX3A, RAD52, ADARB2-AS1, IL15RA, ANKRD16, FBH1, MLLT10, MIR3155B, MIR3155A, RBM17, GDI2, IL2RA, ARSL, TPTE2, MIR1265, CCDC3, PRPF18, BEND7, SUV39H2,
CDNF, HSPA14, ST8SIA6-AS1, TRDMT1, STS, HACD1, ADARB2, PFKP, RSU1, LARP4B, MRC1, MYLK, ZNF28, ZNF468, ARHGAP6, THSD4, MIR4768, MIR4770, RBBP7, NUDT4, NLGN4X, PFKFB3, ARSD, ARSH, ZMYND11,
VIM, MGAT4C, PIP4K2A, DCLRE1C, FAM107B, CCDC14, ROPN1, MIR5002, CACNA2D4, SEPHS1, UMPS, ASB13, ZMYM5, FAM30A, WNK1, AKR1C8, CALML5, AKR1C3, HCG4B, UCN3, TUBAL3, CALML3, NET1, NHS, TXLNG,
NUP210P1, ARSF, C3orf22, TXNRD3, ALG1L1P, FAM86JP, CHST13, PRKX, LINC01546, UROC1, FRMD4A, MXRA5, CFAP100, ZXDC, LINC00701, KLF15, ST8SIA6, DIP2C, TASOR2, LINC00705, MANCR, MUC13, BLTP3B, AKR1C4, AKR1E2,
AKR1C6P, ERC1, AKR1C1, FRMPD4, MIR548AX, S100G, ALDH1L1-AS1, ALDH1L1, SLC41A3, CTPS2, ALDH1L1-AS2, GYG2, MIR548I1, AKR1C2, ADAM6, RAB7A, KALRN, ITGB5, MEIG1, IQSEC3, ROPN1B, LOC653712, CFAP92, ACAD9, GP9,
RAB43, EFCC1, CNBP, MIR5092, HEG1, SLC12A8, PLXNA1, H1-8, RHO, CHCHD6, EFCAB12, MBD4, IFT122, ECHDC3, ABTB1, PODXL2, TPRA1, MCM2, USP6NL, SEC61A1, OSBPL11, TRH, C1QL3, LINC00710, SFTA1P,
ANKRD30A, CELF2-AS2, TMCC1-DT, LOC90246, H1-10-AS1, H1-10, COPG1, HMCES, PIR-FIGF, PIR, SNORA7B, RPL32P3, DNAJB8, DNAJB8-AS1, GATA2, ZNF148, SYAP1, STAM, ISY1, ISY1-RAB43, EEFSEC, PLXND1, UPF2, TMTC2, MIR4480,
MGLL, SNX4, RUVBL1, COCH, LOC100506071, PTER, CELF2, RPN1, LINC01565, NUDT5, PROSER2, PROSER2-AS1, TMCC1, SCFD1, G2E3, GPR158, KBTBD12, MIR624, AP4S1, STRN3, HECTD1, CCDC7, CDC123, SFMBT2, SGCZ,
ITIH5, CCNY, MIR5704, GPR33, DTD2, ITIH2, KIN, ATP5F1C, TAF3, GATA3-AS1, PRKCQ-AS1, GATA3, PRKCQ, MAPT, PRKD1, COL11A1, HEATR5A, TINAG, TMEM44-AS1, TMEM44, XG, CACNA1C, LINC00707, ARHGAP5-AS1, ARHGAP5,
AKAP6, NUBPL, SLC6A13, PIK3R4, COL6A6, OR4K1, OR4K5, OR4M1, OR4Q3, OR4K2, OR4N2, SEC61A2, ACOT1, ASTE1, NUDT16, LOC339874, NUDT16L2P, NEK11, ANGPTL1, MIR4792, TOR3A, FAM20B, JAG1, MIR4424, TEX35,
C1orf220, PATJ, DHTKD1, FAM86HP, ATP2C1, MRPL3, SNORA58, PTGER4, MKKS, SNAP25, LOC339593, RALGPS2, COL6A5, MROH2B, TTC33, SNORD72, LOC100506548, RPL37, CARD6, PRKAA1, LAMP5, SLC45A2, RXFP3, LOC340113, TARS1,
RIMOC1, FBXO4, HMGCS1, CCL28, SLX4IP, ABL2, NPR3, PURPL, SUB1, ANKEF1, SNAP25-AS1, ADAMTS12, LOC730102, RASAL2-AS1, SELENOP, C7, LSP1P3, EPGN, PLCXD3, AMACR, C1QTNF3, OXCT1, CCDC152, LINC00421, ANKRD26P3,
LOC648987, LOC153684, NIM1K, ANXA2R, LOC100132356, ZBTB35, TMEM267, C5orf34, GHR, PAIP1, MRPS30, MIR4279, MTMR12, CDH6, CPA6, GDNF, DROSHA, C5orf22, SEC16B, ZFR, IL7R, SPEF2, CDH9, DAB2, LOC646719,
SLC1A3, PAK5, CPLANE1, NUP155, C9, NIPBL, MGAT1, OR2Y1, AREG, ALG1L2, PRDM9

Low copy number (1083):
DDX11-AS1, ALPK1, FRMPD2, LIPI, ANKRD20A11P, MIR125B2, MIRLET7C, MIR99A, MIR99AHG, LINC01549, BTG3, LINC03147, C21orf91-OT1, CXADR, TMPRSS15, C21orf91, USP25, ZFP82, POTED, RBM11, ABCC13, LOC388813, HSPA13, SAMSN1-AS1, LINC00937,
MIR3156-3, NRIP1, CEP350, CLEC6A, CLEC4E, CLEC4D, YARS2, DNM1L, CLEC2D, CLEC1A, CLEC9A, CLEC7A, CLEC2A, CLEC2B, CLEC12B, CLEC12A, KLRF2, KLRF1, KLRD1, KLRC4, GABARAPL1, KLRK1, KLRC4-KLRK1, MAGOHB, TAS2R50,
PRH1, TAS2R13, PRR4, TAS2R10, TAS2R8, TAS2R9, TAS2R7, KLRA1P, PRH2, TAS2R14, STYK1, KLRC3, LINC00987, PZP2P, A2M-AS1, PZP, LINC00612, AICDA, MFAP5, H3-5, IFFO1, GAPDH, SPSB2, ATN1, MRPL51,
SCARNA10, C12orf57, NCAPD2, FLJ13224, SINHCAF, VAMP1, CD27, TAPBPL, CD27-AS1, PTPN6, MIR200C, MIR141, DDX11, RPL13P5, DSTNP2, ENO2, PHB2, SCARNA12, NANOG, NANOGNB, EMG1, C1RL-AS1, C1RL, RBP5, C1R,
CD163, CLSTN3, LPCAT3, C1S, PEX5, ACSM4, CLEC4C, DPPA3, APOBEC1, GDF3, ZNF705A, CD163L1, LRRC23, FOXJ2, C3AR1, CLEC4A, POU5F1P3, PHC1, M6PR, NECAP1, SNORD82, SNORA75, SNORD20, CAB39, B3GNT7,
LOC151475, LOC151484, GPR55, C2orf72, PSMD1, HTR2B, MIR4777, ARMC9, SPATA3-AS1, LDHB, KCNJ8, INTS13, ETFBKMT, DENND5B-AS1, BHLHE41, SSPN, FGFR1OP2, RIMKLB, CHODL, CMAS, TAS2R30, TAS2R42, ETFRF1, LINC02909, IRAG2,
RASSF8-AS1, MIR4302, EFNA5, LINC00471, PDXP, RPL23AP64, FOXR1, MIR4492, UPK2, C2CD5, PLEKHG6, TNFRSF1A, SCNN1A, LAG3, PTMS, ING4, PIANP, ACRBP, CD4, NOP2, LPAR5, CHD4, SCARNA11, MLF2, CD69,
CLEC1B, FGD4, C12orf71, MED21, TM7SF3, RESF1, AMN1, TPI1, DENND5B, NEU2, FAM66C, ARL4C, MSL3B, HJURP, SPP2, LOC100286922, SLC2A3, TEX44, FAM90A1, FAM86FP, A2ML1, ITPR2, SLC16A14, PTMA, MIR1471,
COPS7B, NPPC, PDE6D, NUCLEOLIN, SPATA3, ABCC9, PRB3, PRB4, SAMSN1, VPS11, HMBS, H2AX, C2CD2L, DPAGT1, HYOU1, SLC37A4, MIR3656, TRAPPC4, RPS25, CENATAC, DDX6, ARCN1, ETNK1, LOC374443, ZNF384,
GNB3, GPR162, P3H3, CDCA3, USP5, PKP2, CLECL1, KLRC1, TAS2R20, YBX3, LTBR, BMAL2, NLRX1, ABCG4, NHERF4, HINFP, TTC36, TMEM25, A2M, ECEL1, ALPI, EIF4E2, SNORC, MIR5001, TIGD1,
CHRNG, CHRND, SCARNA5, SCARNA6, SAG, KLRG1, UGT1A1, DNAJB3P, MPZL2, USP40, CD3E, CD3D, UBE4A, CD3G, ATP5MG, LOC100131626, DERA, TAS2R31, PARP11, TMEM52B, ALPP, FBXO36, SP140, ITM2C, KCNJ13,
GIGYF2, MIR920, IPO8, CAPRIN2, LINC00941, TRIM77, NAALAD2, CHORDC1, ATG16L1, DNAI7, EED, HIKESHI, CCDC81, STK38L, MIR548AL, FZD4, OR7E2P, LINC00477, TREH, PHLDB1, CXCR5, BCL9L, STRAP, COPS7A, CCDC89,
KLRB1, MAGI1, OLR1, ERGIC2, FAR2, GYS2, DDX12P, DRC12, PRSS23, THY1, C1QTNF5, RNF26, MFRP, USP2-AS1, USP2, MCAM, IFT46, EFHD1, BACE1-AS, BACE1, CEP164, FXYD6, RNF214, MPZL3, EPS8,
KCNA1, MANSC4, IL10RA, KCNA5, DGKD, MRPS35, REP15, SCN4B, UGT1A8, UGT1A9, UGT1A4, UGT1A5, UGT1A6, UGT1A7, UGT1A3, UGT1A10, SCN2B, LINC01252, SKP1P2, SMCO3, H2AJ, H4C16, WBP11, ERP27, GRM5-AS1,
RASSF8, PCSK7, TAGLN, LOC100652768, ECEL1P2, SIDT2, MIR4490, PTHLH, SLC6A5, LINC01088, PICALM, LOC100506368, NMUR1, OR8B2, OR8B3, OR8B8, OR8D2, OR8B4, OR8G5, OR8G1, OR8D1, FYRD1, PANX3, SIAE, HACD2,
OR8B12, OR8A1, HEPN1, HEPACAM, SPA17, SLC36A4, ESAM, NRGN, VSIG2, SCEL, CREBZF, TMEM126A, TMEM126B, APBA1, OVCH1, CTSC, TLCD5, TRIM29, OAF, LOC649133, POU2F3, TRIP12, CBL, NGEF, RECQL,
KRAS, FXYD2, FXYD6-FXYD2, FGF23, FERRY3, RAD51AP1, KCNA6, GALNT8, NDUFA9, DYRK4, FGF6, SP100, ART4, C12orf60, ARHGDIB, COPS8, ACKR3, FOLH1B, APOA4, GBX2, GUCY2C, ASB18, SP110, CD9, TMEM135,
HEPHL1, IZUMO1R, TRIM64, VSTM5, MED17, CCDC15, KLHL42, USP27X-DT, USP27X, TMEM218, JRKL, CCDC82, ROBO4, MTNR1B, MSANTD2, PAGE4, TAS2R46, KMT2A, APOA5, ZPR1, FEZ1, MIR1260B, SNORA8, SNORA1, SNORA32,
SNORA18, MIR1304, SNORA40, TAF1D, SCARNA9, SNORA25, SNORD6, SNORD5, IAPP, HYLS1, PUS3, PATE4, STT3A, ACRV1, PATE1, PATE2, CHEK1, PATE3, PYROXD1, JAML, AKAP3, MGST1, LMO3, MIR3167, KIRREL3-AS3,
RERG, MGP, PDE6H, MIR4272, DRC11, SIK3-IT1, PLBD1, APOC3, PRB1, ATF7IP, PIWIL4, ANKRD49, MRE11, FAM76B, CEP57, GPR83, PAFAH1B2, PANX1, KDM4D, CWC15, KDM4E, SRSF8, MIR1324, LINC00960, FRG2C,
SNTN, RAB38, PRICKLE2-AS3, PRICKLE2-AS2, PSMD6, PSMD6-AS2, LINC00994, PRICKLE2-AS1, CCDC91, TRIM49C, RPUSD4, BKGD, SIRAL1, SRPRA, ROBO3, FOXRED1, GSEC, DDX25, SYTL2, BUD13, PTPRO, CEP295, SLCO1A2, EI24, SLCO1C1,
INPP5D, NECTIN1, NTF3, LINC01107, PRLH, RAB17, TAS2R19, APOA1, LOC100506314, C11orf97, ASB1, MANSC1, LOH12CR2, AMOTL1, TYR, MIR3136, UBTFL1, C3orf49, THOC7, PRICKLE2, DEUP1, LINC01559, KIRREL3-AS2, ST3GAL4, TIRAP,
DCPS, KBTBD8, ALPG, COL6A3, TMTC1, LINC00900, TMF1, MIR614, GPRC5D, PRSS56, PHF21B, JRKL-AS1, CDON, VWF, SLC2A14, RBM44, NOX4, IFT54, LOC643387, HES6, PER2, ESPNL, SCLY, LOC151174, FLJ43879,
EMP1, UBA3, ARL6IP5, DEFA1B, DEFA1, DEFT1P2, DEFT1P, CAPZA3, PLCZ1, TRPM8, SLCO1B7, BEND3P3, FAT3, LRP6, MIR4441, DOCK1, RERGL, ANKRD30BP2, LMOD3, MIR3974, PROK2, GPR27, CCDC83, PPFIBP1, MTMR2,
RPL13AP20, DDX47, TMPRSS13, SLCO1B3, CEP15, FEZF2, LMNTD1, LOC150935, USP47, DIS3L2, ILKAP, MIR2467, KLHL30, MIR4269, FUT4, TWIST2, ANO2, DUSP16, SESN3, FAM234B, PLEKHA5, TSPAN11, RNPEPL1, PP14571, MIR149,
CTNNA2, PCDH15, SIK3, NEK10, LOC100506393, SHQ1, MAGI1-AS1, FAM3D, LINC00870, MSANTD4, SKAP1, CEP126, ANGPTL5, C11orf87, MIR613, CDKN1B, CFAP300, PTPRG-AS1, LOC100132078, LOC643923, SLN, ALKBH8, TMEM123, SYNPR-AS1, MMP8,
AASDHPPT, MMP1, MMP10, MMP27, SLC37A2, CREBL2, GPR19, MMP3, TBC1D22A, WTAPP1, MMP20, MGC16025, STK25, BOK, GSG1, PDCD1, RTP5, KAZN, MIR4491, SLC35F2, AGXT, MAB21L4, SMCO4, LOC200772, CAPN10,
DUSP28, ARHGEF12, ENDOD1, POGLUT3, ACAT1, MARCHF1, CASP12, CASP4, POU1F1, CHMP2B, MIR4795, GXYLT2, HTR1F, MIR3920, CFAP20DC, ZNF654, C3orf38, ARHGAP42, TMPRSS4, CARD16, DDI1, PDE3A, FDX1, ARHGAP20, APOLD1,
RDX, SEPTIN2, ELMOD1, HDLBP, OR6B2, OR6B3, PRR21, LAYN, MIR34C, MIR34B, HOATZ, BIRC2, BIRC3, THAP4, ATG4B, KBTBD3, MMP12, UBE2F, ANO7, NEU4, AEBP2, POU2AF1, GPR35, GPC1, LRFN2,
SP140L, POU2AF2, COLCA1, PIK3C2G, ATM, NPAT, ADAMTS9-AS2, CUL5, CASP1, DDX10, VGLL3, CARD17P, MIR4440, CARD18, MIR1284, POU2AF3, TEX12, IL18, PIH1D2, NKAPD1, CNTNAP3B, CRYAB, FDXACB1, DLAT, C11orf52,
DIXDC1, HSPB2-C11orf52, HSPB2, CGGBP1, D2HGDH, GAL3ST2, EOGT, COPS9, LINC00698, ZC3H12C, MIR4786, MMP13, DCUN1D5, RAMP1, MMP7, UBE2F-SCLY, ALG9, PPP2R1B, NDUFA10, BTG4, PPP1R7, SH3BP4, ATXN7, MTERF4, SLC25A26,
ADAMTS15, C11orf65, ZBTB44, ST14, SLCO1B1, NFRKB, APLP2, TMEM45B, PRDM10-DT, CASP5, PRDM10, EBLN2, MIR4693, RYBP, BCO2, PLET1, SDHD, TIMM8B, EIF4E3, PTS, CFAP68, MIR5688, OR51A7, ANKK1, SENCR,
NCAM1-AS1, KCNJ1, HTR7P1, TMPRSS5, LOC643733, DTYMK, ING5, KIR3DL1, MIR4301, SIK2, MLPH, LINC00571, FLI1, CLDN25, RAB39A, YAP1, MIR4273, GRIA4, OTOS, AQP12B, AQP12A, EXPH5, SYNPR, KCNJ5-AS1, TTC12,
PPP4R2, BCAT1, SMCO2, FARP2, NXPE2, CADM1, SNX19, HTR3A, ZW10, USP28, ARHGAP32, KIF1A, KCNJ5, NCOA7, SPATA19, FRMD4B, ANKMY1, ADAMTS8, HTR3B, REXO2, ZNF764, DCTPP1, ZNF771, BARX2, CADM2-AS2,
GRIN2B, MITF, NXPE4, HEBP1, THYN1, ACAD8, JAM3, VPS26B, DSCAML1, SORCS3, NNMT, MAML2, LOC728323, SEPHS2, MIR4518, ZNF747, ZNF785, ZNF688, ZNF689, TBC1D10B, SEPTIN1, MYL11, SMIM35, ZNF48, PDZRN3,
ETV6, PASK, LRRFIP1, GLB1L3, NCAPD3, GUCY1A2, LOC613037, GDPD3, MAPK3, B3GAT1, IGSF9B, MIR4697, C11orf71, NXPE1, RBM7, ZBTB16, SFTPA1, CD2BP2, ZNF768, ITGAL, SNORD11, SNORD70, SNORD11B, NOP58, CORO1A,
YPEL3, TLCD3B, FIMP1, ALDOA, TBX6, PPP4C, BICD1, BORCS5, DRD2, CD19, NFATC2IP, MIR4517, RABEP2, SPNS1, LAT, SNX29, SH2B1, LOC100289092, ATP2A1, LRIG1, SPATA31A6, TP53AIP1, GLB1L2, NCAM1, C16orf54,
KIF22, MAZ, PRRT2, ZG16, CDIPTOSP, CDIPT, PAGR1, MVP, SEZ6L2, ASPHD1, KCTD13, TMEM219, ATXN2L, TUFM, MIR4721, PDGFD, RRN3P2, SMG1P5, LOC100128239, HIRIP3, TRPC6, LSAMP, QPRT, SPN, KIRREL3,
B3GAT1-DT, PKNOX2, LOC390705, MECP2, C16orf82, CADPS, IL27, CLN3, APOBR, NUPR1, IL21R-AS1, FLJ21408, TNFAIP8, FAM74A3, SPATA31A3, SLC7A5P1, PDILT, LYRM1, ANKS4B, ABCA15P, CRYM, ZP2, LDAF1, PGR, SNED1,
MIR105-2, MIR105-1, MIR767, SBK1, LOC554206, MOSMO, VWA3A, UQCRC2, ZNF658, ATP8A2, MIR718, MIR3202-2, MIR3202-1, IRAK1, L1CAM, SGF29, UMOD, SULT1A2, CLIC2, RAB39B, DCUN1D3, LOC81691, ACSM3, THUMPD1, ERI2,
COG7, DNAH3, GABRQ, LCMT1-AS2, ZKSCAN2, RRN3P1, DYNC2H1, PDZD9, MTCP1, CMC4, FUNDC2, BRCC3, RBBP6, GPRC5A, TMEM187, SNORA70, RPL10, GDI1, DNASE1L1, FAM50A, LAGE3, SLC10A3, PLXNA3, ATP6AP1, TAFAZZIN,
XPO6, GP2, KDM8, DOC2A, INO80E, NSMCE1, MTMR1, ACSM1, SCNN1G, EARS2, GGA2, AQP8, LCMT1, TNRC6A, SLC5A11, HS3ST2, CHP2, CTAG2, CACNG3, SSR4, AVPR2, NAA10, PDZD4, RENBP, ARHGAP4,
HCFC1, ZNF275, MAGEA1, SUCLG2, BGN, GTF3C1, IL21R, FOXP1, HMGB3, UBFD1, CDR2, MAGEA3, CETN2, FATE1, SLC15A5, ACSM5, EEF2K, TAFA4, SMIM9, BOK-AS1, OPN1LW, IDH3G, PLXNB3, SRPK3, IKBKG,
G6PD, FAM3A, DUSP9, PNCK, ABCD1, BCAP31, IGSF6, TAOK2

Gene set: NCIH196
Small cell lung cancer cell line. (BRENDA Tissue and Enzyme Source Ontology, BTO_0003027)
